Organism: Rattus norvegicus
Source: Alliance of Genome Resources disease annotations
Evidence codes: IEA electronic annotation

Associated genes (1):
- Pex1 (peroxisomal biogenesis factor 1): implicated via orthology, IEA based on PEX1 (Hsa)

Disease: peroxisome biogenesis disorder 1A
A Zellweger syndrome that has material basis in homozygous or compound heterozygous mutation in the PEX1 gene on chromosome 7q21.
Identifier: DOID:0080476
Synonyms: PBD1A; peroxisome biogenesis disorder 1A (Zellweger)
Parent terms: is a Zellweger syndrome
